Organism: Homo sapiens
Source: miEAA, miRTarBase mature

microRNAs (17):
- hsa-miR-4443
- hsa-miR-7162-5p
- hsa-miR-642a-3p
- hsa-let-7c-5p
- hsa-miR-6728-3p
- hsa-miR-6851-5p
- hsa-miR-6854-3p
- hsa-miR-3689d
- hsa-let-7a-5p
- hsa-miR-6780a-3p
- hsa-miR-2115-5p
- hsa-miR-4279
- hsa-miR-516b-3p
- hsa-miR-6515-5p
- hsa-miR-629-3p
- hsa-miR-642b-3p
- hsa-miR-516a-3p

microRNA set: KRTAP19-1
